Organism: Homo sapiens
Source: Harmonizome dataset HuGE Navigator Gene-Phenotype Associations
Set type: phenotype
Association: gene-phenotype associations by automated GWAS curation
Measurement: genetic association by text-mining

Genes (169):
ABCB1, ABCC2, ACE, ACP1, ADH1B, AGTR1, AGTR2, AKT1, ALDH2, ALOX5, ANO9, ARNT, BACH1, C3, CAMP, CARD11, CCL17, CCL2, CCL5, CCR2, CCR5, CD14, CD209, CTLA4, CTSZ,
CXCL12, CXCL8, CXCR1, CXCR2, CYBA, CYBB, CYP1A1, CYP27B1, CYP2C19, CYP2C9, CYP2D6, CYP2E1, DBP, DEFB1, DNAH8, DUOX1, DUOX2, DYNLRB2, EBF1, EGFR, ERP44, ESD, FCGR2A, FCGR3A, GC,
GLO1, GSTM1, GSTT1, HAUS6, HIF1A, HLA-A, HLA-B, HLA-C, HLA-DPB1, HLA-DQA1, HLA-DQB1, HLA-DRB1, HLA-DRB3, HLA-DRB5, HLX, HSPA1A, IFNG, IFNGR1, IFNGR2, IL10, IL12A, IL12B, IL12RB1, IL12RB2, IL17A,
IL18, IL1A, IL1B, IL1RN, IL2, IL22, IL23A, IL23R, IL4, IL6, IRF1, IRGM, JAG1, JAK1, JAK2, KIR2DL1, KIR2DL2, KIR2DL3, KIR2DL4, KIR2DL5A, KIR2DL5B, KIR2DP1, KIR2DS1, KIR2DS2, KIR2DS3,
KIR2DS4, KIR2DS5, KIR3DL1, KIR3DL2, KIR3DL3, KIR3DP1, KIR3DS1, LTA, MADD, MAFK, MAL, MARCO, MBL2, MBP, MC3R, MCL1, MIF, MMP1, MMP12, MMP9, MRC1, MSR1, MYBBP1A, MYD88, NAT2,
NCF1, NCF2, NCF4, NFKBIL1, NOD2, NOS2, NR1H2, NR1H3, P2RX7, PARD3B, PENK, PGM1, PKP3, PTPN22, PTX3, RELA, SERPINA1, SIGIRR, SLC11A1, SLC11A2, SLCO1B1, SP110, STAT1, STAT4, TAP1,
TAP2, TBX21, TF, TGFB1, TIRAP, TLR1, TLR2, TLR4, TLR6, TLR8, TLR9, TMEFF2, TNF, TNFRSF1B, TOX, TYK2, UGT1A6, VDR, ZNF365

Set: Tuberculosis, Pulmonary
